Organism: Homo sapiens
Source: Harmonizome dataset Reactome Pathways 2014
Set type: pathway

Genes (28):
- AP2M1 (adaptor related protein complex 2 subunit mu 1)
- CLTA (clathrin light chain A)
- CLTB (clathrin light chain B)
- CLTC (clathrin heavy chain)
- CLTCL1 (clathrin heavy chain like 1)
- DAB2 (DAB adaptor protein 2)
- DNM1 (dynamin 1)
- DNM2 (dynamin 2)
- GJA1 (gap junction protein alpha 1)
- GJA10 (gap junction protein alpha 10)
- GJA3 (gap junction protein alpha 3)
- GJA4 (gap junction protein alpha 4)
- GJA5 (gap junction protein alpha 5)
- GJA8 (gap junction protein alpha 8)
- GJA9 (gap junction protein alpha 9)
- GJB1 (gap junction protein beta 1)
- GJB2 (gap junction protein beta 2)
- GJB3 (gap junction protein beta 3)
- GJB4 (gap junction protein beta 4)
- GJB5 (gap junction protein beta 5)
- GJB6 (gap junction protein beta 6)
- GJB7 (gap junction protein beta 7)
- GJC1 (gap junction protein gamma 1)
- GJC2 (gap junction protein gamma 2)
- GJD2 (gap junction protein delta 2)
- GJD3 (gap junction protein delta 3)
- GJD4 (gap junction protein delta 4)
- MYO6 (myosin VI)

Set: Gap junction trafficking
Link: http://www.reactome.org/PathwayBrowser/#/R-HSA-190828
